hydratase
Homo sapiens, Harmonizome dataset GeneRIF Biological Term Annotations

Set type: biological term
Association: gene-biological term associations from literature-supported statements describing functions of genes
Measurement: association by literature curation

Genes (10):
- AKR1B10 (aldo-keto reductase family 1 member B10)
- HADHA (hydroxyacyl-CoA dehydrogenase trifunctional multienzyme complex subunit alpha)
- ECHS1 (enoyl-CoA hydratase, short chain 1)
- FH (fumarate hydratase)
- AUH (AU RNA binding methylglutaconyl-CoA hydratase)
- PRKAB1 (protein kinase AMP-activated non-catalytic subunit beta 1)
- HSD17B4 (hydroxysteroid 17-beta dehydrogenase 4)
- TP53 (tumor protein p53)
- HADHB (hydroxyacyl-CoA dehydrogenase trifunctional multienzyme complex subunit beta)
- AMACR (alpha-methylacyl-CoA racemase)
